Gene set: GOBP_RENAL_SYSTEM_DEVELOPMENT
Species: Homo sapiens
Database: MSigDB 2026.2.Hs, GO biological process
Description: renal system development
Exact source: GO:0072001

Members (228):
ACAT1, ACE, ACTA2, ADIPOQ, AGT, AGTR1, AGTR2, ALDH1A2, ANGPT1, ANGPT2, APAF1, AQP1, AQP11, AQP2, ARG2, ARL13B, ARL3, ASS1, BAG6, BASP1, BLOC1S6, BMP2, BMP4, BMP6, BMP7,
BMPER, C1GALT1, CALB1, CASP9, CAT, CD24, CD34, CENPF, CEP290, CER1, CFLAR, CITED1, COL4A1, COL4A3, COL4A4, CR1, CRLF1, CTNNB1, CTSH, CUL3, CYP26A1, CYP26B1, CYP4A11, CYP4A22, DACT2,
DLL1, EDN1, EDNRA, EGR1, ENPEP, EPCAM, EXOC5, EZH2, FADD, FBN1, FGF1, FGF10, FGF2, FGF8, FGFR2, FLCN, FOXC1, FOXD1, FOXF1, FOXJ1, GATA3, GDF6, GDNF, GFRA1, GLI2,
GPC3, GREB1L, GREM1, HAS2, HELLS, HES1, HES5, HEYL, HMGCS2, HNF1B, HOXA11, HOXB7, HOXD11, HPGD, HS3ST3A1, HS3ST3B1, HYAL2, ID3, IFT25, IFT27, IFT54, IFT88, IL6R, INVS, IQGAP1,
IRX1, IRX2, IRX3, ITGA3, ITGA8, ITGB3, JAG1, KANK2, KCNJ8, KIF26B, KLF15, KLHL3, LGR4, LHX1, LIF, LIN28A, LRP4, LRRK2, MAGED1, MAGI2, MEF2C, MIR125A, MME, MMP9, MPST,
MPV17, MTSS1, MYC, MYO1E, MYOCD, NF1, NIPBL, NKX3-1, NOG, NOTCH1, NOTCH2, NOTCH3, NPHP3, NPHS1, NPHS2, NPNT, NRP1, NUP107, NUP133, NUP160, NUP85, OSR1, OSR2, PAX2, PAX8,
PCSK5, PCSK9, PDGFA, PDGFB, PDGFD, PDGFRA, PDGFRB, PECAM1, PKD1, PKD2, PLCE1, PODXL, POU3F3, PPP3CA, PRICKLE1, PRKX, PROM1, PROX1, PTCH1, PTPRO, RBP4, REN, RET, ROBO2, SALL1,
SDC4, SEC61A1, SERPINB7, SERPINF1, SFRP1, SHH, SIM1, SIX1, SIX2, SIX4, SLC22A1, SLC22A6, SLC34A1, SLIT2, SMAD1, SMAD2, SMAD3, SMAD4, SMAD5, SMAD6, SMAD7, SMO, SOX11, SOX17, SOX4,
SOX8, SOX9, STAT1, STRA6, SULF1, SULF2, TACSTD2, TBX18, TCF21, TEK, TFAP2A, TFAP2B, TGFB1, TGFB2, TGFBR1, TMEM59L, TRAF3IP2, UMOD, VANGL2, VEGFA, WFS1, WNK4, WNT11, WNT4, WNT7B,
WT1, ZBTB16, ZNG1A
